GO term: ventral surface of cell
Species: Rattus norvegicus
Database: Gene Ontology annotations
Description: The surface of a migrating cell that is in contact with the substratum or cell layer.
Identifier: GO:0061835
Parent terms: is a cellular anatomical structure; part of cell surface
Aspect: cellular component
Evidence codes: IDA direct assay

Genes annotated directly (1):
- Arpc2 (actin related protein 2/3 complex, subunit 2): located in, IDA PMID:11598004
